microRNA set: GO0008542 visual learning
Species: Rattus norvegicus
Database: miEAA, miRWalk GO mature

microRNAs (2):
- rno-miR-328a-3p
- rno-miR-132-3p
